Organism: Homo sapiens
Source: RegNetwork

Targets (2973):
AASDHPPT AATF ABCA1 ABCA15P ABCA17P ABCA3 ABCB6 ABCC10 ABCC4 ABCD1 ABCF1 ABCG1 ABHD8 ABR ABTB2 ACAA1 ACACA ACADSB ACAP2 ACAP3 ACHE ACIN1 ACLY ACO2 ACOT7
ACOT9 ACP1 ACTL6A ACTL8 ACTMAP ACTN2 ACTR3B ACTR3C ACTR5 ACTRT2 ACTRT3 ACVR1B ACVR2B ACVR2B-AS1 ACY1 ACY3 ADAM10 ADAMTS17 ADAR ADAT1 ADAT2 ADCK1 ADCK5 ADCY3 ADGRA3
ADHFE1 ADI1 ADIRF ADISSP ADK ADNP ADNP2 ADRA2B ADSL ADSS1 AEN AFAP1-AS1 AFDN AFG2B AFG3L2 AGAP11 AGAP3 AGGF1 AGL AGPAT2 AGPAT3 AGPAT5 AGTPBP1 AGTRAP AHSA1
AIFM2 AIG1 AIMP2 AK1 AK2 AK4 AKAP1 AKAP10 AKAP11 AKAP12 AKAP4 AKNA AKR1A1 AKR7A2 AKT1S1 ALDH3B1 ALDH5A1 ALDOA ALDOC ALG1 ALG3 ALG6 ALKBH2 ALKBH3-AS1 ALOX12
ALOXE3 ALS2CL ALX1 ALX4 AMDHD1 AMDHD2 AMER1 AMIGO1 AMIGO3 AMMECR1L AMN1 AMPD2 AMPD3 ANAPC1 ANAPC7 ANGEL1 ANKMY1 ANKRD12 ANKRD13B ANKRD28 ANKRD34A ANKRD37 ANKRD40 ANKRD45 ANKRD49
ANO8 ANP32B ANTKMT ANXA2R ANXA4 AP3D1 AP3M1 AP3M2 AP4B1 APEH APEX1 APOBR APOC1 APRT ARAP1 ARF1 ARFGEF2 ARHGAP22 ARHGAP4 ARHGAP45 ARHGDIA ARHGEF1 ARHGEF10 ARHGEF16 ARHGEF3
ARID1A ARID3A ARL15 ARL16 ARL3 ARL4A ARMC10 ARMC6 ARPC5L ARRB2 ARRDC4 ARSG ART1 ART5 ARX ASB13 ASB2 ASB6 ASB7 ASCL2 ASL ASPHD1 ASPSCR1 ASXL1 ATAD3A
ATAD3B ATF1 ATF6 ATF6B ATF7IP ATF7IP2 ATG16L2 ATG4B ATG5 ATIC ATOH7 ATP13A2 ATP13A3-DT ATP1A1 ATP1B1 ATP1B3 ATP5F1A ATP5MC1 ATP5PB ATP6V0B ATP6V0E1 ATP6V0E2 ATP6V1C1 ATP9B ATPAF2
ATR ATXN3 AURKC AVEN AXIN1 AXIN2 AZIN1 B3GALNT2 B3GALT6 B3GAT3 B3GNT2 B4GALT2 BACC1 BATF2 BATF3 BBC3 BBS5 BCAP31 BCAS3 BCKDHA BCKDK BCL2L11 BCL2L2 BCL2L2-PABPN1 BCL6
BCL7B BCL7C BCL9L BCOR BECN1 BEND3 BEND6 BHLHA15 BHLHE23 BHLHE40 BID BIRC7 BIVM BKGD BLOC1S3 BLVRB BMI1 BMP2K BNIP3 BOD1 BOK-AS1 BOLA1 BOLA2 BOLA2B BOP1
BORCS6 BRD2 BRI3BP BRICD5 BRIX1 BRSK1 BRWD1 BSG BTBD7 BTF3L4 BTG1 BTN3A2 BUB1B BUB3 BUD31 BYSL C10orf143 C11orf68 C12orf43 C15orf61 C17orf100 C19orf48P C1orf198 C1orf216 C1orf226
C1QTNF12 C2 C21orf91 C22orf23 C22orf46P C2CD2 C2orf76 C5AR2 C6orf52 C6orf62 C7orf25 C8orf58 C9orf40 C9orf43 C9orf85 CA8 CABLES1 CACNA1G CACNB1 CACUL1 CAD CADPS2 CAGE1 CALHM6 CAMK2G
CAMK2N2 CAMKK1 CAMKK2 CAMP CAMSAP1 CAMTA1 CAPG CAPN2 CARD14 CARD9 CASC2 CASP8 CAST CBLN1 CBR1 CBS CBX3P2 CBX5 CCDC106 CCDC107 CCDC116 CCDC124 CCDC126 CCDC169 CCDC169-SOHLH2
CCDC174 CCDC188 CCDC191 CCDC32 CCDC34 CCDC38 CCDC47 CCDC51 CCDC61 CCDC71 CCDC78 CCDC8 CCDC86 CCDC88C CCK CCL5 CCNB1 CCNB1IP1 CCND1 CCND2 CCND3 CCNE2 CCZ1 CCZ1B CD164
CD27-AS1 CD2BP2 CD300A CD320 CD38 CD63 CDC16 CDC20B CDC37 CDC42SE2 CDC7 CDC73 CDCA4 CDCA7 CDH15 CDH23 CDH24 CDIN1 CDIP1 CDK10 CDK20 CDK4 CDK5 CDK5RAP3 CDK6
CDK8 CDKL1 CDKN2C CDKN2D CDR2 CDSN CDYL CEBPA CEBPA-DT CEBPB CELSR3 CENPBD2P CENPE CENPF CENPM CENPU CEP104 CEP120 CEP131 CEP152 CEP162 CEP57 CEP83 CEP83-DT CEP85L
CEP89 CERK CERS6 CETN4P CFAP251 CFAP57 CFAP68 CFLAR CGAS CHAF1A CHAMP1 CHCHD4 CHD1 CHD9 CHIC2 CHLSN CHML CHMP1A CHMP4A CHRM1 CHRNB4 CHSY1 CHTF18 CHTF8 CIAO2A
CIART CIC CIDECP1 CIRBP CIRBP-AS1 CISD1 CISD2 CITED2 CITED4 CIZ1 CKLF CKLF-CMTM1 CKMT1A CKMT1B CLCN2 CLCN4 CLDN14 CLEC17A CLIC1 CLIC4 CLINT1 CLK2 CLN3 CLN6 CLN8
CLNS1A CLRN2 CLUH CMC1 CMIP CMSS1 CMTR2 CNDP2 CNIH1 CNNM4 CNOT4 CNPY1 CNPY3 CNRIP1 CNST CNTNAP1 COA7 COL16A1 COL20A1 COL25A1 COLEC11 COMMD10 COMMD3 COMMD3-BMI1 COMMD9
COMT COMTD1 COPS2 COPS7A COPZ1 COQ4 COQ8A COQ8B COTL1 COX10 COX10-DT COX20 COX6A2 COXFA4L2 CPA4 CPEB1 CPEB1-AS1 CPEB4 CPNE7 CPSF3 CR2 CRABP2 CRACR2A CRCP CREBRF
CREM CRTC2 CRY1 CSDE1 CSRP1 CTBP2 CTF1 CTHRC1 CTIF CTRL CTSF CTTN CUL4B CUTA CUX1 CXCR5 CYB561 CYB561A3 CYB5D1 CYBC1 CYRIB CYTH3 CYTIP DAD1 DAGLB
DANCR DARS1 DAZAP1 DBI DBIL5P DBN1 DBNDD1 DCAF11 DCAF13 DCAF17 DCAF4 DCLRE1B DCPH1 DCTN5 DCTPP1 DDB1 DDN DDOST DDX18 DDX21 DDX31 DDX42 DDX46 DDX5 DDX52
DDX54 DDX59 DECR2 DEF6 DENND6B DERL1 DERL3 DGAT2 DGCR5 DGKQ DGLUCY DHCR7 DHDDS DHODH DHPS DHRS4 DHRS4-AS1 DHRS4L1 DHX33 DHX34 DHX35 DHX36 DHX37 DHX40 DHX58
DIABLO DIAPH1 DIMT1 DIO2 DIO2-AS1 DKC1 DLC1 DLG1 DLG2 DLL3 DLL4 DLX2 DMAC1 DMXL1 DNA2 DNAAF1 DNAAF10 DNAAF19 DNAAF2 DNAAF5 DNAJA2 DNAJA3 DNAJB12 DNAJB14 DNAJB9
DNAJC1 DNAJC2 DNAJC22 DNAJC25 DNAJC25-GNG10 DNAJC8 DNALI1 DNASE2 DNPH1 DNTTIP2 DOCK6 DOK1 DOP1A DPAGT1 DPH1 DPH2 DPH5 DPP7 DPY19L2P2 DPY19L2P3 DRAP1 DRAXIN DRC10 DRC4 DRC9
DTYMK DUS3L DUSP2 DUSP23 DUSP28 DUSP5 DVL2 DYM DYNC2H1 DYNLRB2 DYNLT1 DYRK1B DYRK3 DZIP1 E2F3 E2F6 EBLN3P EBNA1BP2 ECE1 ECHDC3 ECSIT EDEM3 EEA1 EEF1A1 EEF1AKMT3
EEF1B2 EEF1D EEF2K EEF2KMT EEPD1 EFCAB11 EFCAB12 EFHC1 EFL1 EFNA1 EFNA5 EFNB1 EFTUD2 EGFL7 EGFLAM-AS4 EGLN3 EHD1 EHMT2 EIF1AX EIF1B EIF2B3 EIF2B5 EIF3E EIF3F EIF3H
EIF3J EIF3J-DT EIF3K EIF4E EIF4EBP1 EIF4EBP3 EIF4G1 EIF4H EIF5A EIF5A2 ELAVL3 ELF4 ELK1 ELL ELMOD3 ELOVL1 ELOVL5 ELP3 ELP6 EMC1 EMC2 EMC3 EMC7 EMC9 EMP3
EN1 EN2 ENC1 ENKUR ENO1 ENO1-AS1 ENO3 ENOPH1 ENOX1 EOGT EP400 EP400P1 EPB41 EPB41L4A-AS1 EPB42 EPM2A EPN2 EPOP EPS8L1 ERCC6 ERCC8 ERLIN1 ERMP1 ERN1 ERO1B
ERP29 ESD ESRRA ESYT1 ESYT2 ESYT3 ETFDH ETS2 ETV1 ETV4 EVA1C EVI5L EVPL EWSR1 EXOC1 EXOC3 EXOC3-AS1 EXOSC2 EXOSC5 EXPH5 EXTL2 EZH2 EZR F2RL3 F8
FAABTP FAAP100 FAAP20 FAAP24 FABP3 FADD FADS3 FAF1 FAF2 FAH FAHD1 FAM120C FAM124B FAM131C FAM138A FAM138B FAM138C FAM138D FAM138E FAM138F FAM13B FAM156A FAM161A FAM174B FAM174C
FAM193B FAM216A FAM3C FAM53A FAM76A FAM78B FAM86B1 FAM86B2 FAM86B3P FAM86C1P FAM86C2P FAM86DP FAM86EP FAM86FP FAM86HP FAM90A1 FANCD2 FANCF FARSB FASN FASTK FASTKD2 FAU FAXDC2 FBF1
FBL FBXL13 FBXL2 FBXL5 FBXL8 FBXO32 FBXO33 FBXW7 FBXW8 FCHSD2 FDXACB1 FDXR FEM1C FERMT1 FEZ2 FFAR1 FGF11 FGF8 FGFRL1 FGGY FHIT FHOD1 FIRRE FIS1 FJX1
FKBP10 FKBP11 FKBP1AP1 FKBP2 FKBP5 FKBP9P1 FLAD1 FLJ13224 FLJ42351 FLJ42627 FMR1 FN3KRP FNBP1 FNDC3A FNDC8 FNIP1 FOXH1 FOXJ3 FOXK1 FOXN4 FOXO3 FOXP4 FOXRED2 FRA10AC1 FRMD8
FSAF1 FSCN1 FTCDNL1 FTL FUBP3 FUNDC2 FUOM FUT2BP FXYD4 FYCO1 G0S2 G6PC3 GAB4 GABARAPL2 GABPA GADD45B GADD45G GAL3ST2 GALK2 GALNT2 GALNT7 GALT GAMT GAR1 GART
GAS1 GAS1RR GAS5 GATA2 GATD1 GBE1 GBF1 GCDH GCFC2 GCLC GCM2 GCSH GDAP2 GDI2 GEMIN4 GEMIN5 GEMIN7 GET3 GET4 GGT1 GHDC GIGYF1 GIMAP2 GINM1 GIPC1
GIT1 GKN1 GLB1L2 GLRX GLRX5 GLT8D1 GLUD1 GMNN GMPPA GMPPB GNA13 GNAI1 GNAL GNG12-AS1 GNL3 GNPAT GNPTG GOLGA5 GOLIM4 GPBP1L1 GPC2 GPCPD1 GPHN GPN3 GPR108
GPR132 GPR176 GPRC5B GPSM2 GPX1 GRK4 GRK6 GRPEL1 GRWD1 GSDMD GSG1 GSPT1 GSS GSTO2 GTF2A1 GTF2B GTF2H1 GTF2IRD1 GTF3A GTF3C4 GTF3C6 GTPBP1 GTPBP10 GTPBP3 GTSF1L
GUK1 GYPB H2AZ1 H3-3A H3P6 HADH HADHA HADHB HAGH HAGHL HAGLR HAP1 HAPSTR1 HBA1 HBA2 HBQ1 HCG11 HCG17 HCG18 HCN3 HDAC2 HDAC3 HDGFL2 HDHD5 HDHD5-AS1
HEATR1 HEATR3 HECTD2-AS1 HEIH HEMK2 HERC5 HERPUD1 HES1 HES2 HES4 HES6 HES7 HEXA-AS1 HGH1 HGS HHEX HIF1A HIF3A HILPDA HINFP HIPK1 HIRA HMG20A HMGA1 HMGA2
HMGCS1 HMGN4 HMOX1 HMOX2 HNRNPA0 HNRNPA1 HNRNPA1P10 HNRNPDL HNRNPF HNRNPH3 HNRNPL HNRNPM HOGA1 HOOK2 HOTAIR HOXA-AS3 HOXA3 HOXA4 HOXA5 HOXB3 HOXB4 HOXB7 HOXC11 HOXC13 HOXC13-AS
HOXC9 HOXD1 HOXD10 HOXD9 HPCAL1 HPD HPDL HPS4 HPS5 HPS6 HPSE HRAS HRC HSBP1L1 HSD11B2 HSD17B14 HSD17B7 HSD17B8 HSD3B7 HSF1 HSF2 HSF2BP HSF4 HSP90AA1 HSP90AB1
HSP90B1 HSPA4 HSPA5 HSPA8 HSPA9 HSPBAP1 HSPBP1 HSPD1 HSPE1 HSPE1-MOB4 HSPH1 HTATIP2 HUS1 IARS1 ICA1 ICAM2 ICOSLG IFI44L IFRD2 IFT140 IFT38 IFT81 IGF1R IGF2BP1 IGF2BP3
IGSF9 IKBKG IKZF3 IKZF5 IL11RA IL16 IL18 IL34 IL40 ILF3 ILF3-DT ILK IMMP2L IMMT IMP3 IMP4 IMPA2 IMPACT IMPDH1 ING5 INHBC INHBE INKA2 INKA2-AS1 INO80
INO80C INSR INTS4P2 INTS6 INTU IPO13 IPO4 IPO7 IQCH-AS1 IRAG2 IRAK3 IRAK4 IRF2 IRF2BP1 IRF2BP2 IRF5 IRF9 IRS2 ISG20 ISOC2 ITFG2 ITGA7 ITGB1 ITGB1BP1 ITGBL1
ITPA ITPK1-AS1 IVNS1ABP JADE2 JKAMP JMJD6 JMJD8 JMY JPT2 JUNB JUND KANSL1 KANSL1-AS1 KANSL1L KAT5 KAT6A KAT6B KATNB1 KAZN KBTBD3 KCMF1 KCNAB2 KCNH4 KCNJ2 KCNN1
KCNN3 KCNN4 KCTD15 KCTD5 KDM3A KDM4A KDM4B KDM6B KHDRBS1 KHSRP KIAA0232 KIAA0586 KIAA2013 KICS2 KIDINS220 KIF17 KIF18B KIF26A KIF2A KIFC2 KIFC3 KLF1 KLF10 KLF11 KLF16
KLF3 KLF4 KLF9 KLHDC3 KLHL17 KLHL21 KLHL28 KLHL35 KLHL5 KLHL8 KLK15 KLK8 KMO KMT2A KPNA4 KREMEN2 KRI1 KRT5 KRTAP4-8 L3HYPDH LAMA5 LAMP1 LAMTOR1 LAMTOR4 LAP3
LAPTM4B LASP1NB LAT2 LCLAT1 LCMT1 LCN12 LDHA LEF1 LENG1 LENG9 LFNG LIG3 LIMD1 LIN7B LINC-PINT LINC00114 LINC00303 LINC00319 LINC00324 LINC00426 LINC00471 LINC00494 LINC00499 LINC00570 LINC00589
LINC00630 LINC00652 LINC00839 LINC00847 LINC00863 LINC00885 LINC00887 LINC00944 LINC00963 LINC01126 LINC01270 LINC01278 LINC01465 LINC02226 LINC02418 LINC02593 LINC02874 LINC03033 LINC03042 LINGO3 LINS1 LIPC LMAN2 LMBR1 LMBRD1
LMNA LNX1 LNX1-AS2 LOC100268168 LOC100270804 LOC100272217 LOC100289230 LOC100289361 LOC100506178 LOC100506730 LOC100507557 LOC145783 LOC153684 LOC171391 LOC256880 LOC283214 LOC283710 LOC283922 LOC284798 LOC285074 LOC440028 LOC554206 LOC642361 LOC646762 LOC652276
LOC728752 LOC730668 LPCAT1 LPCAT4 LPIN2 LPP LPP-AS2 LRFN4 LRIG3 LRPPRC LRRC26 LRRC27 LRRC3 LRRC3-DT LRRC34 LRRC47 LRRC56 LRRC61 LSM12 LSS LTA LTAP1 LTBP4 LTK LTO1
LUC7L3 LY6E LY6G6C LY9 LYAR LYN LYRM7 LZTFL1 LZTS2 MACC1 MACROD1 MAFK MAL2 MAMDC4 MAN1B1 MAN1B1-DT MAN2C1 MAP1S MAP2K3 MAP3K10 MAP3K21 MAP4K1 MAP7 MAP9 MAPKAPK3
MAPRE1 MAPRE2 MAPT MAPT-IT1 MARCHF9 MARS1 MARS2 MAT2A MATCAP2 MATK MATR3 MBLAC2 MBTD1 MBTPS1 MBTPS2 MC1R MCCC1 MCCC2 MCEE MCIDAS MCM7 MCM9 MCRIP1 MCRIP2 MCRS1
MDH1B MDH2 MDM2 MDN1 ME2 MEA1 MED20 MED26 MED28 MED31 MEF2D MEGF9 MEN1 MEOX1 MEPCE MEST METAP1D METTL17 METTL23 METTL25B METTL26 MEX3A MEX3D MFHAS1 MFSD1
MFSD11 MFSD12 MGME1 MIA2 MIB2 MICA MICAL1 MICAL2 MICOS10 MICOS10-NBL1 MICOS13 MID1IP1 MIER2 MIF MILIP MINDY2 MINK1 MIOX MIR1181 MIR1204 MIR1207 MIR1244-1 MIR1244-2 MIR1244-3 MIR1250
MIR1292 MIR1293 MIR1306 MIR132 MIR141 MIR142 MIR1469 MIR17 MIR181A2HG MIR18A MIR193A MIR193B MIR196A2 MIR199B MIR19A MIR19B1 MIR200C MIR20A MIR212 MIR3132 MIR3136 MIR3154 MIR3188 MIR3191 MIR3193
MIR3199-2 MIR3202-2 MIR320A MIR337 MIR3618 MIR3621 MIR3646 MIR3649 MIR3651 MIR3652 MIR3675 MIR3912 MIR3917 MIR4256 MIR4278 MIR4287 MIR4426 MIR4441 MIR4449 MIR4453 MIR4453HG MIR4458 MIR4458HG MIR4470 MIR4479
MIR4482 MIR449C MIR4505 MIR4514 MIR451A MIR451B MIR4520-2 MIR4530 MIR4647 MIR4653 MIR4656 MIR4665 MIR4674 MIR4710 MIR4716 MIR4767 MIR4779 MIR4797 MIR4799 MIR497HG MIR5087 MIR5088 MIR5189 MIR548O2 MIR550A1
MIR550A2 MIR550A3 MIR636 MIR665 MIR762 MIR9-3 MIR92A1 MIR92B MIR937 MIRLET7BHG MIRLET7I MLANA MLEC MLH3 MLLT1 MLX MLXIP MLXIPL MMAB MMP15 MMP23B MNT MNX1 MNX1-AS1 MOB3B
MOCOS MON1A MORC1 MORC2-AS1 MORF4L2 MPC1 MPG MPHOSPH10 MPHOSPH6 MPP3 MPST MPV17 MRE11 MRFAP1L1 MRI1 MRM1 MROH5 MROH6 MRPL12 MRPL15 MRPL18 MRPL20 MRPL22 MRPL3 MRPL34
MRPL35 MRPL36 MRPL40 MRPL45 MRPL45P2 MRPL48 MRPS22 MRPS27 MRRF MRTO4 MS4A15 MSC MSC-AS1 MSH4 MSH5 MSH5-SAPCD1 MSI2 MSL2 MSL3 MST1P2 MSTO1 MSTO2P MT1E MTA2 MTAP
MTCH2 MTCL2 MTERF3 MTFP1 MTFR1 MTHFD1 MTHFD1L MTHFD2L MTHFR MTHFSD MTPAP MTR MTUS1 MTX1 MUC1 MUC2 MUTYH MVK MVP MXD1 MXD3 MXD4 MYBBP1A MYCBP2 MYD88
MYG1 MYH7B MYL12A MYNN MYO10 MYO19 MYO1H MZB1 NAA10 NAA15 NAA25 NAA40 NAA50 NAA60 NAAA NAB2 NABP1 NADK NADK2 NADSYN1 NAGLU NAIF1 NAPA NAPA-AS1 NAPSA
NARF NARS2 NAT10 NATD1 NBEA NCBP1 NCOA6 NCR3LG1 NDRG3 NDUFA11 NDUFA7 NDUFAF2 NDUFAF4 NDUFAF6 NDUFAF8 NDUFB2-AS1 NDUFB9 NDUFC1 NDUFS1 NDUFS6 NDUFS7 NEAT1 NEDD1 NEFH NEK1
NEK11 NEK8 NEMP1 NET1 NEU1 NEU3 NFE2L2 NFIB NFIC NFIL3 NFKBIE NFX1 NGLY1 NHLRC1 NIBAN3 NID1 NINJ2 NIPAL3 NIPSNAP1 NLE1 NLN NLRP12 NME1 NME1-NME2 NME2
NME4 NMRAL1 NMT1 NOC2L NOD2 NOL11 NOL3 NOL4L NOL6 NOL7 NOP2 NOP56 NOP58 NOTCH1 NPAS2 NPL NPM1 NPM3 NPRL3 NPW NR0B2 NR1D2 NR2C1 NR2F2 NR6A1
NRAS NRF1 NRM NRROS NSMAF NSUN2 NT5DC2 NTHL1 NTRK1 NTSR1 NTSR2 NUBPL NUCLEOLIN NUDC NUDCD3 NUDT16L2P NUDT19 NUMBL NUP188 NUP37 NUP50 NUP98 NUS1 NUTM1 NUTM2A-AS1
NXT1 OAF OAZ1 OBI1 OCA2 ODAD1 ODAD3 ODC1 OGFOD2 OGT OIP5-AS1 OLA1 OPLAH OPN3 OPRL1 ORMDL1 OSBP OSBPL10 OSBPL9 OSER1 OSER1-DT OSGEP OSGEPL1 OTUB2 P2RX5
P2RX5-TAX1BP3 P2RX7 P2RY2 P3H4 P4HTM PABPC1 PACRGL PACSIN2 PACSIN3 PAGE5 PAICS PAK1IP1 PALD1 PALM3 PAQR5 PAQR7 PARK7 PARN PARP3 PARP6 PARPBP PARTICL PARVB PATZ1 PAWR
PAXIP1 PBRM1 PC PCBP1 PCBP1-AS1 PCCA PCCB PCED1A PCGF2 PCID2 PCIF1 PCOLCE2 PCP2 PDAP1 PDCD5 PDE12 PDE3B PDE4A PDE4C PDE8A PDHB PDIA5 PDK1 PDK2 PDP2
PDPR PDSS1 PDZD7 PDZD8 PEAK1 PER1 PER2 PES1 PEX10 PEX16 PEX19 PEX3 PFAS PFDN5 PFDN6 PFKFB3 PFKM PFKP PFN1 PGAP2 PGCKA1 PGGHG PGGT1B PGM2 PGP
PGPEP1 PHB1 PHF10 PHF20L1 PHKG2 PHLDA2 PHPT1 PHYKPL PI3 PI4K2B PICSAR PIEZO1 PIF1 PIGP PIGW PIK3CG PIK3R3 PIK3R4 PIM1 PIM3 PINK1 PINX1 PIP4P1 PIP5K1C PIP5KL1
PISD PITPNB PITX3 PIWIL4 PKM PKNOX1 PLA2G12A PLA2G4A PLA2G4F PLAAT2 PLAC8 PLAGL1 PLCB3 PLCG2 PLD6 PLEC PLEK PLEKHF2 PLEKHG2 PLEKHG3 PLEKHG4 PLEKHG4B PLEKHH3 PLEKHM2 PLIN2
PLIN3 PLK1 PLOD1 PLOD3 PLPPR2 PLXDC1 PLXNB1 PMS2 PNMA6A PNN PNPLA1 PNPLA2 PNPLA3 PNPLA7 PNPO POFUT4 POGLUT1 POGLUT2 POLA1 POLD1 POLE3 POLE4 POLG POLI POLR1B
POLR1E POLR1G POLR2D POLR2F POLR2H POLR2L POLR3A POLR3D POLR3G POLR3GL POLR3H POLR3K POLRMT POP1 POU3F1 PPA1 PPARGC1B PPAT PPFIBP2 PPIA PPIF PPIH PPIP5K1 PPM1A PPM1G
PPP1CC PPP1R10 PPP1R12B PPP1R13L PPP1R14B PPP1R18 PPP1R2 PPP1R3B PPP1R3C PPP1R3E PPP1R3F PPP1R9B PPP2R3C PPP2R5C PPRC1 PPTC7 PQBP1 PRADC1 PRAM1 PRAME PRDM15 PRDM2 PRDM4 PRDX1 PRDX3
PRDX4 PRELID3A PRICKLE3 PRIM2 PRKAG2-AS1 PRKAR1A PRKAR1B PRKAR2B PRKCA PRKCE PRKCQ PRKCSH PRKD2 PRKDC PRKRA PRMT1 PRMT2IP PROC PRORP PROZ PRR29 PRR3 PRR34 PRR5 PRR5-ARHGAP8
PRR7 PRR7-AS1 PRRT2 PRSS21 PRSS8 PRTG PRXL2B PSCA PSD PSEN2 PSG1 PSG6 PSMA1 PSMA3 PSMA5 PSMA7 PSMB3 PSMC2 PSMC3 PSMC4 PSMC6 PSME3 PSMG4 PTCD2 PTCH1
PTDSS1 PTDSS2 PTER PTGES PTGES2 PTGES2-DT PTGES3L PTGES3L-AARSD1 PTGR2 PTH2 PTK6 PTMA PTPN7 PTPRF PTPRH PTPRS PTX4 PUDP PUF60 PURA PUS1 PUS7L PUSL1 PWP1 PWP2
PYCR2 QDPR QKI QRFP QSOX2 QTGAL QTRT1 QTRT2 RAB11FIP1 RAB11FIP2 RAB11FIP3 RAB17 RAB39A RAB3A RAB40C RAB42 RAB4A RAB5C RAB7A RAB8A RABEP1 RABEPK RAC3 RAD1 RAD17
RAD23A RAD54L RAI14 RAN RANBP1 RANGRF RAP2A RAP2B RAP2C RAPGEF3 RASA2 RASA4 RASGEF1C RASSF2 RASSF3 RASSF7 RBM15 RBM15-AS1 RBM15B RBM18 RBM19 RBM20 RBM3 RBM38 RBM4
RBPMS RBX1 RCC1 RCC2 RCHY1 RCL1 RCOR2 RELL1 REPIN1 RETSAT REX1BD REXO2 RFC4 RFESD RFX5 RFX7 RGS14 RGS16 RGS19 RGS2 RHBDD1 RHBDD3 RHBDF1 RHBDF2 RHEB
RHEBL1 RHOBTB1 RHOBTB3 RHOD RHOF RHOG RHOH RHOQ RIDA RIMKLB RIOK1 RIOX2 RITA1 RLF RLIG1 RMC1 RMND1 RMRP RNASEH1 RNASEH1-DT RNASEH2B-AS1 RNASEK RNASEK-C17orf49 RNF103-CHMP3 RNF138
RNF145 RNF157 RNF207 RNF212 RNF44 RNF5 RNF5P1 RNU6ATAC RORC RPA1 RPAIN RPF1 RPF2 RPIA RPL10 RPL11 RPL13 RPL19 RPL22 RPL23 RPL26L1 RPL27A RPL35 RPL39 RPLP1
RPN1 RPP40 RPRD1B RPRML RPS12 RPS15 RPS19 RPS2 RPS23 RPS27A RPS28 RPS6 RPS6KA4 RPS6KA5 RPS9 RPSA RPUSD1 RPUSD2 RPUSD3 RPUSD4 RRAGB RRM2 RRN3P3 RRP12 RRP1B
RRP7A RRP7BP RRP8 RRP9 RRS1 RRS1-DT RSAD1 RSL1D1 RSPH3 RSPRY1 RSU1 RTP2 RUFY3 RUNDC1 RUNX1 RUSC1 RUSC1-AS1 RXRB RXYLT1 RYBP S100A10 S100A6 S100P SACK1A SACK1F
SAE1 SARM1 SART3 SATB2 SAXO2 SAYSD1 SCAMP1 SCAMP3 SCAP SCARB1 SCARNA13 SCARNA16 SCD SCLY SCMH1 SCN5A SCRIB SCRN2 SDF4 SDHD SDR39U1 SEC14L1 SEC16A SEC23IP SECISBP2
SECTM1 SEH1L SELENOH SELENOI SELPLG SEMA6B SEMG2 SEPHS2 SEPSECS SEPSECS-DT SEPTIN11 SEPTIN9 SERF2 SERF2-C15ORF63 SERHL2 SERPINE1 SERPINH1 SERPINI1 SET SETD4 SETD6 SETD7 SETDB2 SETMAR SEZ6L2
SFMBT2 SFT2D2 SFT2D3 SFXN2 SFXN4 SGMS1 SGO1 SGTA SGTB SH2B3 SH2D4A SH3BP2 SH3GL1 SH3YL1 SHE SHISA4 SHISA7 SHLD2 SHMT2 SHTN1 SIAH1 SIGIRR SIGMAR1 SIPA1L3 SIRAL1
SIRT5 SKIDA1 SKINT1L SLAMF8 SLBP SLC12A6 SLC12A7 SLC12A9 SLC13A3 SLC16A1 SLC16A3 SLC16A6 SLC16A9 SLC19A1 SLC1A5 SLC20A1 SLC20A2 SLC22A4 SLC25A15 SLC25A22 SLC25A25 SLC25A26 SLC25A27 SLC25A32 SLC25A39
SLC25A45 SLC25A46 SLC25A6 SLC26A11 SLC26A2 SLC29A1 SLC2A13 SLC2A4 SLC2A8 SLC30A3 SLC30A7 SLC31A2 SLC33A2 SLC35B2 SLC35C1 SLC35D4 SLC35F2 SLC35H1 SLC36A1 SLC38A9 SLC39A14 SLC39A6 SLC39A7 SLC39A8 SLC41A3
SLC43A1 SLC43A3 SLC49A4 SLC4A2 SLC50A1 SLC5A11 SLC5A6 SLC61A1 SLC6A15 SLC6A6 SLC71A1 SLC75A1 SLC7A2 SLC7A5 SLC7A5P1 SLC7A5P2 SLC7A8 SLC9A2 SLC9A5 SLMAP SLX1A SLX1A-SULT1A3 SLX1B SLX1B-SULT1A4 SMAD2
SMAD3 SMAD7 SMARCD1 SMARCD3 SMCHD1 SMCO1 SMG1 SMG1P1 SMG1P3 SMG1P5 SMG5 SMG6 SMG7 SMG7-AS1 SMIM1 SMIM10 SMIM11 SMIM12 SMIM19 SMIM20 SMIM26 SMIM30 SMIM45 SMIM5 SMPDL3A
SMYD2 SNAI1 SNAI2 SNAP29 SNAPC4 SNAPC5 SNHG10 SNHG15 SNHG17 SNHG20 SNHG3 SNHG4 SNHG5 SNHG7 SNHG8 SNN SNORA10 SNORA13 SNORA14B SNORA17A SNORA17B SNORA21 SNORA24 SNORA26 SNORA29
SNORA33 SNORA3A SNORA3B SNORA41 SNORA48 SNORA50C SNORA51 SNORA6 SNORA62 SNORA64 SNORA67 SNORA69 SNORA70 SNORA71D SNORA74A SNORA74B SNORA80B SNORA84 SNORA9 SNORD10 SNORD100 SNORD101 SNORD104 SNORD110 SNORD12
SNORD12B SNORD12C SNORD19 SNORD19B SNORD37 SNORD44 SNORD47 SNORD50A SNORD50B SNORD51 SNORD52 SNORD56 SNORD57 SNORD60 SNORD68 SNORD7 SNORD74 SNORD75 SNORD76 SNORD77 SNORD78 SNORD79 SNORD80 SNORD81 SNORD82
SNORD86 SNORD88C SNORD93 SNRNP48 SNRNP70 SNRPA SNU13 SNX30 SNX5 SNX8 SOAT1 SOCS5 SOHLH2 SORD SOST SPAG7 SPART SPART-AS1 SPATA21 SPATA25 SPATA46 SPATC1L SPCS1 SPEN-AS1 SPG21
SPIN2B SPNS1 SPPL3 SPRING1 SPRY1 SPRYD3 SPRYD4 SPSB1 SQSTM1 SRC SRD5A3 SREBF1 SRGN SRL SRM SRRD SRSF2 SRSF6 SSBP4 SSH3 SSR1 SSR3 SSTR1 SSTR5-AS1 SSX2IP
ST3GAL1 ST3GAL4 ST6GAL1 ST7 ST7-OT4 STAG3 STAR STARD10 STAT3 STAT5A STAT5B STC2 STEAP3 STIP1 STK25 STK32C STK33 STK35 STK4 STK4-DT STMN1 STPG1 STRA6 STRBP STT3B
STX10 STX18 STX18-AS1 STXBP2 STYXL1 SUCLG2 SUGP2 SUMF1 SUN1 SUPV3L1 SURF6 SUV39H2 SYCP2L SYDE2 SYNCRIP SYNGAP1 SYNGR2 SYNJ2 SYNPO SYNRG SYS1 SYS1-DBNDD2 SYT5 SYTL3 TAF1
TAF1A TAF1D TAF4B TAF5L TAF6L TAF8 TAF9 TAGLN2 TALDO1 TAMM41 TANGO6 TARBP2 TAS1R3 TASOR2 TASP1 TATDN1 TBC1D17 TBC1D3 TBC1D3F TBCEL TBK1 TBKBP1 TBX1 TBX3 TCEANC
TCF12 TCF25 TCFL5 TCHP TCIRG1 TCOF1 TCP1 TCP10L TCP11 TDP1 TDRD10 TEAD3 TEAD4 TEF TEKT4P2 TEKTIP1 TELO2 TENT4A TENT5B TEPSIN TERT TESK2 TESPA1 TFAP4 TFB1M
TFB2M TFDP1 TFR2 TFRC TGFB2-AS1 TGFBRAP1 TGM2 THADA THAP12 THAP4 THAP5 THAP6 THAP7 THAP7-AS1 THBD THBS3 THNSL1 THOC6 THOP1 THUMPD2 THY1 TIGD2 TIGD5 TIMM10 TIMM13
TIMM17A TIMM17B TIMM29 TIMM44 TIMM50 TIMM8A TIMM8B TIPE1 TKFC TKT TLCD1 TLE3 TLE4 TLE6 TLL2 TLNRD1 TM2D3 TMA16 TMA7 TMC5 TMC6 TMC8 TMCO6 TMED1 TMED10
TMED3 TMEM102 TMEM108 TMEM116 TMEM120B TMEM126B TMEM138 TMEM147 TMEM147-AS1 TMEM151A TMEM154 TMEM167B TMEM18 TMEM184A TMEM185B TMEM187 TMEM192 TMEM243 TMEM259 TMEM263 TMEM268 TMEM273 TMEM33 TMEM43 TMEM51-AS1
TMEM52 TMEM69 TMEM79 TMEM80 TMEM86A TMEM88 TMEM94 TMF1 TMUB1 TMX4 TNFAIP3 TNFRSF12A TNFRSF14-AS1 TNFRSF1B TNFRSF8 TNIP1 TNK2 TNKS2 TNPO2 TNS4 TOGARAM1 TOMM20 TOMM5 TOMM6 TOP1
TOR1A TOR1AIP2 TOR4A TP53INP1 TP53RK TPCN1 TPD52L2 TPM2 TPP2 TRADD TRAF2 TRAF3IP2 TRAF7 TRAP1 TRAPPC6A TRAPPC9 TRDMT1 TREX1 TRIB1 TRIM14 TRIM25 TRIM44 TRIM8 TRIP10 TRIP13
TRIP4 TRIP6 TRMO TRMT10C TRMT11 TRMT2A TRMT6 TRMT61A TRNT1 TRPM4 TRPV3 TSC2 TSEN2 TSN TSPAN4 TSPOAP1 TSPOAP1-AS1 TSR3 TST TSTD2 TTC21B TTC28 TTC28-AS1 TTC41P TTI1
TTI2 TTL TTLL11 TTLL12 TTLL13 TTLL6 TTYH3 TUBA4A TUBA4B TUBB3 TUBB4B TUBG2 TUBGCP4 TUT1 TXLNA TXLNG TXN TXNDC11 TXNDC12 TXNDC5 TXNL1 TXNRD2 TZMP1 UBA1 UBA52
UBAC1 UBAP2L UBE2B UBE2C UBE2D3 UBE2R2 UBE2V1 UBE2V2 UBE3D UBFD1 UBIAD1 UBN1 UBR2 UBR4 UBR5 UBXN10 UBXN6 UCHL5 UCKL1 UCP2 UCP3 UFD1 UFSP1 UHRF1 ULK3
UMODL1 UNG UPF2 UPP1 UPRT UQCC2 UQCC5 UQCR11 URAHP URB2 URI1 USE1 USO1 USP14 USP15 USP2 USP2-AS1 USP3-AS1 USP36 USP49 USP6NL UTP11 UTP14A UTP18 UTP20
UTP23 UTP25 UTP4 UVRAG UVSSA UXT UXT-AS1 VAC14 VARS1 VAV2 VCF2 VDAC2 VIPAS39 VKORC1L1 VLDLR-AS1 VMA21 VMA22 VMAC VPS11 VPS26B VPS36 VPS37C VPS50 VTN VWCE
WASH2P WASH3P WASH5P WASH7P WASHC1 WASHC2A WASHC2C WASHC4 WBP2 WDFY1 WDR26 WDR3 WDR35 WDR36 WDR4 WDR43 WDR46 WDR75 WDR77 WDR81 WDR83 WDR87 WDR89 WDR90 WDSUB1
WEE1 WIPI1 WNK3 WNT10B WNT2B WRAP53 WRN WWC2 WWC2-AS2 XBP1 XKR9 XPO1 XPO4 XRCC3 XRN2 XXYLT1 XYLT2 YAF2 YAP1 YBX1 YBX2 YBX3 YDJC YEATS2 YIF1A
YIPF2 YPEL1 YPEL2 ZAR1L ZBED4 ZBTB24 ZBTB33 ZBTB35 ZBTB37 ZBTB49 ZBTB7B ZBTB7C ZC2HC1C ZC3H15 ZC3H3 ZC3H4 ZC3H6 ZC3H8 ZC3HAV1L ZCCHC7 ZCWPW1 ZDHHC16 ZDHHC23 ZDHHC5 ZDHHC8
ZFAND6 ZFAS1 ZFAT ZFP36 ZFP36L2 ZFP41 ZFP62 ZFP64 ZFP91 ZFP91-CNTF ZFP92 ZFPM1 ZFTRAF1 ZFYVE27 ZFYVE28 ZHX2 ZMAT1 ZMYM6 ZNF114 ZNF146 ZNF17 ZNF181 ZNF202 ZNF239 ZNF24
ZNF296 ZNF317 ZNF324 ZNF37BP ZNF417 ZNF446 ZNF485 ZNF496 ZNF503-AS2 ZNF513 ZNF529 ZNF552 ZNF565 ZNF566 ZNF57 ZNF573 ZNF580 ZNF581 ZNF583 ZNF587 ZNF587B ZNF589 ZNF598 ZNF626 ZNF628
ZNF706 ZNF767P ZNF771 ZNF778 ZNF783 ZNF8 ZNF800 ZNF814 ZNF839 ZNF84 ZNF860 ZNFX1 ZNHIT2 ZNHIT3 ZNRF2 ZNRF3 ZNRF4 ZP3 ZPBP2 ZRANB2-DT ZSCAN2 ZSCAN29 ZZZ3

Regulator: CLEC5A (C-type lectin domain containing 5A)
